Disease: Hepatic Porphyrias
Species: Homo sapiens
Database: Rat Genome Database disease ontology annotations
Description: A group of metabolic diseases due to deficiency of one of a number of LIVER enzymes in the biosynthetic pathway of HEME. They are characterized by the accumulation and increased excretion of PORPHYRINS or its precursors. Clinical features include neurological symptoms (PORPHYRIA, ACUTE INTERMITTENT), cutaneous lesions due to photosensitivity (PORPHYRIA CUTANEA TARDA), or both (HEREDITARY COPROPORPHYRIA). Hepatic porphyrias can be hereditary or acquired as a result of toxicity to the hepatic tissues.
Identifier: DOID:9005584
Synonyms: Hepatic Porphyria
Parent terms: is a porphyria; is a liver disease; is a Genetic Skin Diseases
Child terms with annotated genes: hereditary coproporphyria (3); erythropoietic protoporphyria (8); porphyria cutanea tarda (7); acute intermittent porphyria (5); variegate porphyria (3); hepatoerythropoietic porphyria (1); ALAD-Deficiency Porphyria (2)
Evidence codes: EXP inferred from experiment; IAGP association of genotype and phenotype; ISO sequence orthology

Genes annotated directly (6):
- ALAD (aminolevulinate dehydratase): EXP from CTD PMID:1905639; ISO PMID:6721832
- UROD (uroporphyrinogen decarboxylase): ISO PMID:3271868; ISO PMID:6721832
- FECH (ferrochelatase): ISO PMID:6721832
- HMBS (hydroxymethylbilane synthase): ISO PMID:6721832
- CPOX (coproporphyrinogen oxidase): ISO PMID:19482825; ISO PMID:2079105
- PPOX (protoporphyrinogen oxidase): IAGP PMID:10486317; IAGP PMID:8852667; IAGP PMID:9254745; 1 more

Further genes annotated to more specific terms (14):
ABCB6 ABCG2 ACO2 ALAS2 AREG BTC CLPX CYP1A1 CYP1A2 EREG G6PD GSTM1 HFE NDC1
